Transcription factor: MYB20 (AT1G66230)
Species: Arabidopsis thaliana
Database: AGRIS AtRegNet

Confirmed direct targets, PMID 25533953 (3):
- HCT (hydroxycinnamoyl-CoA shikimate/quinate hydroxycinnamoyl transferase)
- 4CL1 (4-coumarate:CoA ligase 1)
- C4H (cinnamate-4-hydroxylase)
